# [3H]CGS19755

Organism: Homo sapiens
Source: DGIdb

Targets (5):
- GRIN1 (glutamate ionotropic receptor NMDA type subunit 1): inhibitor; GuideToPharmacology
- GRIN2A (glutamate ionotropic receptor NMDA type subunit 2A): inhibitor; GuideToPharmacology
- GRIN2B (glutamate ionotropic receptor NMDA type subunit 2B): inhibitor; GuideToPharmacology
- GRIN2C (glutamate ionotropic receptor NMDA type subunit 2C): inhibitor; GuideToPharmacology
- GRIN2D (glutamate ionotropic receptor NMDA type subunit 2D): inhibitor; GuideToPharmacology
